Organism: Homo sapiens
Source: Harmonizome dataset GeneRIF Biological Term Annotations
Set type: biological term
Association: gene-biological term associations from literature-supported statements describing functions of genes
Measurement: association by literature curation

Genes (7):
CD274, CDC42, FGD4, ITGA2, MBL2, MIRLET7I, SIRT1

Set: cryptosporidium
